GO term: phosphatidylinositol-3,4,5-trisphosphate 3-phosphatase activity
Species: Xenopus tropicalis
Database: Gene Ontology annotations
Description: Catalysis of the reaction: phosphatidylinositol-3,4,5-trisphosphate + H2O = phosphatidylinositol-4,5-bisphosphate + phosphate.
Identifier: GO:0016314
Synonyms: PI(3)P 3-phosphatase activity; PI(3,4,5)P3 3-phosphatase activity; PtdIns(3,4,5)P3 3-phosphatase activity
Parent terms: is a phosphatidylinositol trisphosphate phosphatase activity
Aspect: molecular function
Evidence codes: IBA biological aspect of ancestor; IEA electronic annotation

Genes annotated directly (2):
- pten (phosphatase and tensin homolog): enables, IEA; IBA
- tpte2 (transmembrane phosphoinositide 3-phosphatase and tensin homolog 2): enables, IEA; IBA
